DisGeNET Gene-Disease Associations
Organism: Homo sapiens
Source: Harmonizome
Gene-disease associations sourced from curated repositories, GWAS catalogues, animal models and the scientific literature

LXN, SMUG1 (Mesenteric Panniculitis)
PALB2, TTC7A (Congenital Atresia Of Colon)
TBX3 (Deformed Radius)
LOC105371045 (Mycobacterium; Ulcerans (Disease))
CTHRC1 (Barrett Esophagus/Esophageal Adenocarcinoma)
TNF (Interstitial Granulomatous Dermatitis)
SRY (46,Xy Gonadal Dysgenesis, Complete, Sry-Related)
CBS (Hyperhomocysteinemia, Thrombotic, Cbs-Related)
DEAF1, DHPS, ELP2, TMPRSS6, TRAF7 (Pica Disease)
GCG (Acute Radiation Enteritis)
NF1 (Congenital Pseudoarthrosis)
POLG, RRM2B, TYMP (Congenital Dysmotility Of Small Intestine)
GPD1 (Hypertriglyceridemia; A condition of elevated levels of TRIGLYCERIDES in the blood. (Experimental Factor Ontology, EFO_0004211))
CFP, NTSR1 (Thymic Dysplasia)
NEUROG3 (Acquired Hypogonadotropic Hypogonadism)
CRP (Dissection Of Renal Artery)
ABCA3, SFTPC (Chronic Respiratory Insufficiency)
LTBP3, PAPSS2, TRPV4 (Brachyolmia; An osteochondrodysplasia characterized by generalized platyspondyly without significant long bone abnormalities and short stature. (Human Disease Ontology, DOID_0050690))
GUSB (Anterior Beaking Of Lower Thoracic Vertebrae; Anterior tongue-like protrusions of the lower thoracic vertebral bodies. (Human Phenotype Ontology, HP_0004607))
DLX3 (Abnormality Of The Mastoid; An abnormality of the mastoid process, which is the conical prominence projecting from the undersurface of the mastoid portion of the temporal bone. (Human Phenotype Ontology, HP_0000264))
CCL20, FZD8, GC (Chronic Mucus Hypersecretion)
F5, MAOA, SPARC (Brunner Syndrome)
BTK (Congenital Hypogammaglobulinemia)
ANGPT2, APOD, PDE5A (Impotence, Vasculogenic)
DUOX2, TG (Hypothyroid Goiter)
GATA2, IFNG (Infection Due To Mycobacterium Kansasii)
SCD (Patulous Eustachian Tube; A eustachian tube disorder with a wider eustachian tube which allows a larger bolus of bacteria-laden material from the nasopharynx during an infection to enter the middle ear, causing a more fulminant infection. (Human Disease Ontology, DOID_12358))
GJA1, KRT6A, NECTIN4, NTRK1, SMARCAD1, ZC4H2 (Palmar Hyperkeratosis; Hyperkeratosis affecting the palm of the hand. (Human Phenotype Ontology, HP_0010765))
NEK8, NPHP3 (Renal-Hepatic-Pancreatic Dysplasia)
IL1B (Necrotizing Arteritis)
